Organism: Homo sapiens
Source: Enrichr library Cancer Cell Line Encyclopedia
Set type: genes highly expressed in a cancer cell line relative to other lines
Resource: https://portals.broadinstitute.org/ccle/home

Genes (58):
ABCA12 ABCA7 ACOXL ADAM8 ADGRF5 AMT ATP6V1C2 C1QTNF12 CACNA1G CATSPERB CD274 CSF2RA CTNNB1 CXCL6 DNAH2 DTX2 FAM20A FBP1 FBXO28 GLB1L3 HMGB3 IQGAP3 LMO3 LOC100505989 LOC100507429
LOC100507642 MGC14436 MUC5B NKX2-1 NLRP12 NR3C2 NRK PDZK1IP1 PHYHD1 PRODH RNF39 SACK1E SBNO2 SFTA2 SFTA3 SGPP2 SHISAL1 SLC22A31 SLC34A2 SLC6A14 SPATA18 SPRR2A STEAP4 STRIP2 TNFRSF10C
TNFSF14 TOR1AIP2 TPRN UTS2 VIPR1 XDH ZC3H12A ZNF143

Gene list: SNU324 PANCREAS
